# EMG: decremental response of compound muscle action potential to repetitive nerve stimulation

Organism: Homo sapiens
Source: DisGeNET, all sources
Class: Finding

Score 0.1 to 0.3 (24):
BIN1 CHAT CHRNA1 CHRNB1 CHRND CHRNE COL13A1 DPAGT1 GFPT1 LAMB2 LRP4 MUSK RAPSN RYR1 SCN4A TTN COLQ SPEG GMPPB ALG2 ALG14 AK9 DOK7 AGRN

UMLS: C4021728
